Organism: Schizosaccharomyces pombe
Source: Gene Ontology annotations
Aspect: molecular function
Evidence codes: IBA biological aspect of ancestor; IDA direct assay; IEA electronic annotation; IPI physical interaction

Genes annotated directly (2):
- dna2 (DNA replication endonuclease-helicase Dna2): enables, IPI with cds1 PMID:22682245
- skb5 (Shk1 kinase-binding protein 5): enables, IDA PMID:10593886

Genes annotated directly: enables, IBA (10):
- rho2 (Rho family GTPase Rho2)
- atg11
- rho3 (Rho family GTPase Rho3)
- cbs2
- amk2
- rho5 (Rho family GTPase Rho5)
- rho1 (Rho family GTPase Rho1)
- atg101 (protein Atg101)
- cdc42 (Rho family GTPase Cdc42)
- rho4 (Rho family GTPase Rho4)

Genes annotated directly: enables, IEA (4):
pas1, psl1, cdc37, clg1

Further genes annotated to more specific terms (3):
- cgs1
- cpc2 (40S ribosomal protein RACK1)
- mpr1 (histidine-containing response regulator phosphotransferase Mpr1)

GO term: protein kinase binding
Binding to a protein kinase, any enzyme that catalyzes the transfer of a phosphate group, usually from ATP, to a protein substrate.
Identifier: GO:0019901
Parent terms: is a kinase binding
Child terms with annotated genes: protein kinase C binding (1); protein kinase A catalytic subunit binding (1); protein histidine kinase binding (1)
